Organism: Xenopus laevis
Source: Gene Ontology annotations
Aspect: molecular function
Evidence codes: IEA electronic annotation

Genes annotated directly (1):
- ogg1.L (8-oxoguanine DNA glycosylase L homeolog): enables, IEA

GO term: oxidized purine nucleobase lesion DNA N-glycosylase activity
Catalysis of the removal of oxidized purine bases by cleaving the N-C1' glycosidic bond between the oxidized purine and the deoxyribose sugar. The reaction involves the formation of a covalent enzyme-substrate intermediate. Release of the enzyme and free base by a beta-elimination or a beta, gamma-elimination mechanism results in the cleavage of the DNA backbone 3' of the apurinic (AP) site.
Identifier: GO:0008534
Synonyms: oxidized purine base lesion DNA N-glycosylase activity
Parent terms: is a oxidized base lesion DNA N-glycosylase activity
